resistance to chemicals: increased (5-fluorouridine)
Saccharomyces cerevisiae S288C, Saccharomyces Genome Database phenotype annotations

Parent terms: is a resistance to chemicals: increased

Genes whose perturbation gives this phenotype (1):
- FUI1 (uridine permease): null, classical genetics PMID:9485596; null, classical genetics PMID:10827169
